# UBTF

Organism: Homo sapiens
Source: miEAA, TransmiR Transcription factors precursor

microRNAs (178):
hsa-let-7i, hsa-mir-10396a, hsa-mir-10399, hsa-mir-10400, hsa-mir-106b, hsa-mir-1199, hsa-mir-12121, hsa-mir-12136, hsa-mir-1226, hsa-mir-1228, hsa-mir-1229, hsa-mir-1233-1, hsa-mir-1234, hsa-mir-1237, hsa-mir-1248, hsa-mir-1255b-2, hsa-mir-1267, hsa-mir-1273c, hsa-mir-1278, hsa-mir-1286, hsa-mir-1288, hsa-mir-1296, hsa-mir-1302-10, hsa-mir-1302-3, hsa-mir-1302-5,
hsa-mir-139, hsa-mir-1469, hsa-mir-148b, hsa-mir-149, hsa-mir-153-2, hsa-mir-1538, hsa-mir-17, hsa-mir-185, hsa-mir-18a, hsa-mir-196a-1, hsa-mir-19a, hsa-mir-19b-1, hsa-mir-20a, hsa-mir-25, hsa-mir-26b, hsa-mir-29b-2, hsa-mir-29c, hsa-mir-30c-1, hsa-mir-30e, hsa-mir-3115, hsa-mir-3121, hsa-mir-3128, hsa-mir-3135a, hsa-mir-3139, hsa-mir-3143,
hsa-mir-3150a, hsa-mir-3176, hsa-mir-3188, hsa-mir-3189, hsa-mir-3193, hsa-mir-320b-1, hsa-mir-320b-2, hsa-mir-3613, hsa-mir-3648-2, hsa-mir-3650, hsa-mir-3657, hsa-mir-3658, hsa-mir-3677, hsa-mir-3692, hsa-mir-3936, hsa-mir-424, hsa-mir-4257, hsa-mir-4285, hsa-mir-4306, hsa-mir-4442, hsa-mir-4444-1, hsa-mir-4448, hsa-mir-4458, hsa-mir-4467, hsa-mir-4470,
hsa-mir-4485, hsa-mir-4488, hsa-mir-4503, hsa-mir-4517, hsa-mir-4519, hsa-mir-4638, hsa-mir-4641, hsa-mir-4655, hsa-mir-4666a, hsa-mir-4669, hsa-mir-4676, hsa-mir-4698, hsa-mir-4707, hsa-mir-4728, hsa-mir-4742, hsa-mir-4753, hsa-mir-4755, hsa-mir-4761, hsa-mir-4774, hsa-mir-4804, hsa-mir-486-1, hsa-mir-5001, hsa-mir-5006, hsa-mir-5009, hsa-mir-503,
hsa-mir-5090, hsa-mir-5094, hsa-mir-5189, hsa-mir-5192, hsa-mir-548a-3, hsa-mir-548ac, hsa-mir-548am, hsa-mir-548aq, hsa-mir-548c, hsa-mir-550a-1, hsa-mir-550a-3, hsa-mir-558, hsa-mir-5581, hsa-mir-5587, hsa-mir-5588, hsa-mir-5690, hsa-mir-5697, hsa-mir-5706, hsa-mir-5707, hsa-mir-576, hsa-mir-583, hsa-mir-586, hsa-mir-595, hsa-mir-6132, hsa-mir-6165,
hsa-mir-620, hsa-mir-621, hsa-mir-628, hsa-mir-630, hsa-mir-636, hsa-mir-648, hsa-mir-6504, hsa-mir-661, hsa-mir-663a, hsa-mir-6734, hsa-mir-6736, hsa-mir-6737, hsa-mir-6740, hsa-mir-6741, hsa-mir-6748, hsa-mir-6749, hsa-mir-6750, hsa-mir-6756, hsa-mir-6766, hsa-mir-6771, hsa-mir-6782, hsa-mir-6791, hsa-mir-6802, hsa-mir-6803, hsa-mir-6804,
hsa-mir-6806, hsa-mir-6816, hsa-mir-6824, hsa-mir-6837, hsa-mir-6838, hsa-mir-6845, hsa-mir-6847, hsa-mir-6848, hsa-mir-6849, hsa-mir-6859-3, hsa-mir-6867, hsa-mir-6874, hsa-mir-6878, hsa-mir-6881, hsa-mir-6889, hsa-mir-6892, hsa-mir-7155, hsa-mir-762, hsa-mir-765, hsa-mir-7854, hsa-mir-922, hsa-mir-92a-1, hsa-mir-92b, hsa-mir-93, hsa-mir-939,
hsa-mir-940, hsa-mir-943, hsa-mir-9901
